tracheal dorsal trunk primordium
Drosophila melanogaster, FlyBase phenotype annotations (phenotypic class, or the anatomical structure affected)

Region of the tracheal primordium that gives rise to the embryonic/larval dorsal trunk.

Identifier: FBbt:00017010
Synonyms: dorsal longitudinal trunk primordium; dorsal trunk specific anlage; embryonic dorsal trunk; P1 dorTra
Parent terms: is a developing embryonic structure; is a tracheal branch primordium; part of tracheal pit; part of dorsal closure embryo

Genes whose perturbation gives this phenotype (45):
- gloin: gloin<319> PMID:15848387
- Lac (Lachesin): Lac<BG01462> PMID:14681183; Lac<2> PMID:14681183
- Mrtf (Myocardin-related transcription factor): Mrtf<ko> PMID:15314239
- trn (tartan): trn<28.4> PMID:16764850
- hop (hopscotch): hop<2> (germline clone, maternal effect) PMID:12586062
- Atpalpha (Na pump alpha subunit): Atpα<S067611> (embryonic stage 14) PMID:16139230; Atpα<S083508> PMID:12466193; Atpα<DTS1R2> PMID:17164420
- mys (myospheroid): mys<11> PMID:11410535
- Sec24CD (Secretory 24CD): Sec24CD<G200> PMID:20045324
- sinu (sinuous): sinu<06524> PMID:14734539
- conv (convoluted): conv<R278> PMID:19171940
- shot (short stop): shot<3> PMID:11880359
- verm (vermiform): verm<a.hs.PM> (heat sensitive) PMID:18428030
- caps (capricious): caps<65.2> PMID:16764850; caps<02937> PMID:16764850; caps<05121> PMID:16764850
- 2L0439: 2L0439<2L0439> PMID:17603107
- stac (staccato): stac<3B20> (embryonic stage, somatic clone) PMID:27323327; stac<3B20> (embryonic stage) PMID:27323327; stac<c01166> (embryonic stage) PMID:27323327; 1 more
- grh (grainy head): grh<unspecified> PMID:12466193
- vari (varicose): vari<48EP> PMID:18847477; vari<f00033> PMID:19171940; vari<03953b> PMID:19171940
- drn (doctor no): drn<2> (embryonic stage) PMID:36861793
- Gyc76C (Guanylyl cyclase at 76C): Gyc76C<2388> PMID:15848387
- pck (pickel): pck<G0012> (embryonic stage 14) PMID:16139230; pck<G0012> PMID:14536062; pck<G0044> PMID:14536062; 1 more
- form3 (formin 3): form3<1> PMID:35563844; form3<Em31> PMID:15385168
- Nrg (Neuroglian): Nrg<l7> PMID:12930776
- wg (wingless): wg<l-17> PMID:11717401
- nrv2 (nervana 2): nrv2<nwu3> PMID:12930776; nrv2<23B> PMID:12930776; nrv2<23B> PMID:17164420
- tgo (tango): tgo<3> PMID:15818484
- dnd (dead end): dnd<1> PMID:18083504; dnd<1> (embryonic stage) PMID:27323327; dnd<d10234> PMID:17919535
- rib (ribbon): rib<1> PMID:18585700; rib<P7> PMID:18585700
- Cdk4 (Cyclin-dependent kinase 4): Cdk4<3> (germline clone, maternal effect) PMID:12586062
- arm (armadillo): arm<4> PMID:12086463
- Fas2 (Fasciclin 2): Fas2<EB112> (embryonic stage 14) PMID:16139230; Fas2<EB112> PMID:12466193
- btl (breathless): btl<H82Δ11> PMID:15848387
- bou (boudin): bou<6Ea-2> PMID:19502482
- lolal (lola like): lolal<k02512> PMID:18585700
- Gli (Gliotactin): Gli<J29-41bl> PMID:12930776
- jing (jing): jing<3> (embryonic stage 13) PMID:21061018; jing<3> (embryonic stage 15) PMID:21061018; jing<3> PMID:12015288
- rtv (retroactive): rtv<11> PMID:19502482
- kst (karst): kst<2> (embryonic stage) PMID:37706489
- salm (spalt major): salm<1> PMID:23444354
- Stat92E (Signal-transducer and activator of transcription protein at 92E): Stat92E<HJ> (embryonic stage) PMID:36861793
- shi (shibire): shi<1> (heat sensitive) PMID:14630942
- kkv (krotzkopf verkehrt): kkv<unspecified> (embryonic stage 15) PMID:16139230; kkv<unspecified> (embryonic stage 14) PMID:16139230
- Moe (Moesin): Moe<T559D.UAS.Tag:MYC> PMID:18585700
- dmt (dalmatian): dmt<3999> PMID:15848387; dmt<3999> PMID:20503358; dmt<589> PMID:20503358; 1 more
- emp (epithelial membrane protein): emp<e3d1> (embryonic stage) PMID:37706489
- awd (abnormal wing discs): awd<j2A4> PMID:14630942
